# Cdc42 protein signal transduction (GO:0032488)

Organism: Danio rerio
Source: FishEnrichr library GO Biological Process GeneRIF Predicted zscore
Set type: genes predicted for the term from their co-expression with genes already linked to it

Genes (91):
- nkx6-2 (NK6 homeobox 2)
- hmcn2 (hemicentin 2)
- fgfr1a (fibroblast growth factor receptor 1a)
- alcamb (activated leukocyte cell adhesion molecule b)
- meox1 (mesenchyme homeobox 1)
- lamb1a (laminin subunit beta 1a)
- nes (nestin)
- hoxb4a (homeobox B4a)
- gli1 (GLI family zinc finger 1)
- wnt5b (wingless-type MMTV integration site family, member 5b)
- frem1b (Fras1 related extracellular matrix 1b)
- greb1 (growth regulating estrogen receptor binding 1)
- serpinh1b (serpin peptidase inhibitor, clade H (heat shock protein 47), member 1b)
- arf1 (ARF GTPase 1)
- pard6gb (par-6 family cell polarity regulator gamma b)
- ednraa (endothelin receptor type Aa)
- amotl2a (angiomotin like 2a)
- pax7b (paired box 7b)
- ackr3b (atypical chemokine receptor 3b)
- unc45b (unc-45 myosin chaperone B)
- col4a6 (collagen, type IV, alpha 6)
- cdkn1ca (cyclin dependent kinase inhibitor 1Ca)
- yap1 (Yes1 associated transcriptional regulator)
- fbn3 (fibrillin 3)
- sox18 (SRY-box transcription factor 18)
- zbtb16a (zinc finger and BTB domain containing 16a)
- cemip2 (cell migration inducing hyaluronidase 2)
- prpf8 (pre-mRNA processing factor 8)
- fgf3 (fibroblast growth factor 3)
- meis3 (myeloid ecotropic viral integration site 3)
- flt4 (fms related receptor tyrosine kinase 4)
- nkx2.7 (NK2 transcription factor related 7)
- nog1 (noggin 1)
- lama1 (laminin subunit alpha 1)
- wls (Wnt ligand secretion mediator)
- kdm6ba (lysine demethylase 6Ba)
- egfl7 (EGF like domain multiple 7)
- cdh5 (cadherin 5)
- dla (deltaA)
- hoxb1a (homeobox B1a)
- gli2a (GLI family zinc finger 2a)
- sec31a (SEC31 homolog A, COPII coat complex component)
- mmp15b (matrix metallopeptidase 15b)
- plod1a (procollagen-lysine, 2-oxoglutarate 5-dioxygenase 1a)
- neurog1 (neurogenin 1)
- igf2bp1 (insulin like growth factor 2 mRNA binding protein 1)
- wnt3a (wingless-type MMTV integration site family, member 3A)
- smo (smoothened, frizzled class receptor)
- ephb4b (eph receptor B4b)
- sox7 (SRY-box transcription factor 7)
- cldn5a (claudin 5a)
- cers2b (ceramide synthase 2b)
- notch1b (notch receptor 1b)
- ewsr1a (EWS RNA binding protein 1a)
- dld (deltaD)
- krt8 (keratin 8)
- boc (BOC cell adhesion associated, oncogene regulated)
- ajuba (ajuba LIM protein)
- selenon (selenoprotein N)
- vangl2 (VANGL planar cell polarity protein 2)
- frem3 (Fras1 related extracellular matrix 3)
- efemp2a (EGF-like fibulin extracellular matrix protein 2a)
- kdrl (kinase insert domain receptor like)
- fras1 (Fraser extracellular matrix complex subunit 1)
- col18a1a (collagen type XVIII alpha 1 chain a)
- foxc1a (forkhead box C1a)
- fgfr2 (fibroblast growth factor receptor 2)
- efnb2b (ephrin B2b)
- her12 (hairy-related 12)
- jam3b (junctional adhesion molecule 3b)
- jag2b (jagged canonical Notch ligand 2b)
- fzd2 (frizzled class receptor 2)
- mdka (midkine a)
- cad (carbamoyl-phosphate synthetase 2, aspartate transcarbamylase, and dihydroorotase)
- fzd7a (frizzled class receptor 7a)
- cdh2 (cadherin 2, type 1, N-cadherin (neuronal))
- epha4a (eph receptor A4a)
- etsrp (ETS1-related protein)
- tie1 (tyrosine kinase with immunoglobulin-like and EGF-like domains 1)
- notch3 (notch receptor 3)
- flt1 (fms related receptor tyrosine kinase 1)
- hoxd4a (homeobox D4a)
- crabp2a (cellular retinoic acid binding protein 2, a)
- tfap2c (transcription factor AP-2 gamma (activating enhancer binding protein 2 gamma))
- myh10 (myosin, heavy chain 10, non-muscle)
- her8a (hairy-related 8a)
- srgap2 (SLIT-ROBO Rho GTPase activating protein 2)
- cyp26c1 (cytochrome P450 family 26 subfamily C member 1)
- sulf1 (sulfatase 1)
- dag1 (dystroglycan 1)
- gli2b (GLI family zinc finger 2b)
